Gene set: H3K36me3 BJ hg19
Species: Homo sapiens
Database: Enrichr library ENCODE Histone Modifications 2015
Set type: genes marked by a histone modification in a cell type, from ChIP-seq
Resource: http://genome.ucsc.edu/ENCODE/downloads.html

Genes (1302):
A1BG, A1BG-AS1, AARS2, ABCA7, ABCB6, ABHD11, ABT1, ACTB, ACTG1, ADAMTS1, ADAMTS13, ADAMTS2, ADCY3, ADCY9, ADM, ADM2, ADRM1, AGBL2, AGER, AHSA1, AKR7A2P1, ALAS1, ALKBH6, ALOX12, AMOTL2,
AMT, ANAPC2, ANKRD2, ANKRD30BL, ANTKMT, ANXA2, AOC2, AP4M1, AP5B1, APEX1, APRT, ARF1, ARF6, ARFGAP2, ARFIP2, ARHGAP35, ARHGDIA, ARHGEF25, ARL4D, ARL6IP4, ARL8A, ARMCX3, ATF4, ATF5, ATF6B,
ATP6V0B, ATXN7L3, ATXN7L3B, AURKAP1, AXL, B3GALT4, B9D1, BACC1, BACE1-AS, BACH1, BAP1, BCKDK, BCL2L2, BCL2L2-PABPN1, BET1L, BICDL3P, BLOC1S3, BMS1P4, BRD1, BRD7P3, BRICD5, BTBD19, BTG2, BTN2A1, C11orf68,
C18orf32, C1R, C20orf204, C22orf39, C2orf76, C8orf33, CALR, CAMK2N1, CAPZB, CARMN, CATSPERQ, CAV1, CAVIN3, CBR1, CCAR2, CCDC137, CCDC154, CCDC80, CCL2, CCN1, CCN2, CCNL2, CD248, CD27, CD2BP2,
CD320, CD63, CD68, CDC42EP1, CDCA5, CDH24, CDK13, CDK4, CDK9, CDKN1B, CDKN2AIP, CEBPB, CEBPD, CEMIP, CENPB, CES2, CFAP251, CFAP57, CFL1, CFLAR-AS1, CHAC1, CHKB, CHKB-CPT1B, CHMP2A, CHMP6,
CHPF, CHRNA10, CIAO2B, CIMIP2B, CIRBP, CIRBP-AS1, CITED2, CLDN15, CMTM1, CNP, CNTF, COA5, COL1A1, COPS6, CORO1B, COX5B, COX8A, CPT1B, CROCCP2, CSAD, CSF1R, CSKMT, CSNK1A1, CSTF2T, CTSF,
CTSL, CUZD1, CXCL12, CYB561D1, CYC1, CYCSP52, CYTH2, DAPK3, DBI, DDAH2, DDI2, DDIT4, DDX56, DECR2, DELE1, DENND2A, DGCR11, DHH, DHRS1, DHRS4-AS1, DIAPH1, DKK1, DMAC2, DMAP1, DNAJB2,
DNAJC14, DNPEP, DNTTIP2, DOK3, DPH3P1, DQX1, DRAP1, DSE, DST, DSTNP2, DUS2, DUS3L, DUSP1, DVL2, DYNLT4, DYRK1B, EBLN2, EDC4, EEF1A1, EEF1D, EEF2, EFCAB12, EGR1, EIF1, EIF3D,
EIF4A1, EIF4A2, ELL2, ELMO3, EMILIN1, ENTREP3, EXOSC2, EXOSC4, EXOSC6, EXT1, FAM174C, FAM193A, FAM43A, FAT4, FAU, FBRS, FBXL14, FBXL6, FBXL9P, FBXO22, FBXO6, FCER1G, FEM1C, FICD, FLJ35946,
FLJ90757, FOS, FOXD2-AS1, FOXO3B, FSCN3, FSTL3, FTH1, FTL, FZD2, FZD7, GABARAP, GADD45A, GADD45B, GALNT11, GANAB, GAPDH, GAPVD1, GAS1, GAS5, GAS8-AS1, GBA2, GCNT4, GDPD3, GFUS, GIGYF1,
GJC2, GLIS2, GNB3, GNL3, GNRHR2, GP1BA, GP1BB, GPAA1, GPATCH8, GPHA2, GPKOW, GPN2, GPR21, GPS1, GPS2, GPX1, GRAMD2A, GREM1, GRIK2, GSDMB, GSTO2, GSTP1, GUK1, GZF1, GZMM,
H3-3B, HAPSTR1, HCFC1R1, HDHD3, HEBP2, HECTD3, HLA-E, HLA-L, HMGN2P46, HNRNPA1, HNRNPA1P10, HNRNPAB, HNRNPU, HOXA10, HOXA10-HOXA9, HOXA2, HOXA9, HOXD10, HPS6, HRAS, HSBP1, HSH2D, HSPA8, HSPB1, HTRA2,
HYOU1, HYPK, ICAM4, ID3, IDH3G, IER5L, IFITM1, IFITM2, IFITM3, IGFBP3, IGFBP4, IKBKG, IL1R1, IL4I1, IMP4, INAFM1, INE1, INKA1, INTS15, IRF2BP2, IRF9, IRS1, ISL2, ISLR, ITPRIP,
ITPRIPL2, JMJD8, JOSD2, JUN, JUNB, KAT14, KAT5, KBTBD4, KCNJ14, KCNS2, KDM6B, KHK, KHNYN, KLF2, KLHDC4, KLHL9, KMT2D, KRT10-AS1, KRT8, KRTCAP3, LAG3, LAT, LCAT, LCOR, LDHA,
LEAP2, LENG9, LGALS1, LIAS, LIME1, LINC00273, LINC00312, LINC02210, LINC03124, LOC100128071, LOC100128361, LOC100129845, LOC100130348, LOC100130581, LOC100131655, LOC100132891, LOC100144603, LOC100190939, LOC100216546, LOC100288123, LOC100289511, LOC100505624, LOC100505815, LOC100505894, LOC100506046,
LOC100506314, LOC100506472, LOC100506548, LOC100506713, LOC100506939, LOC100507117, LOC100652739, LOC144438, LOC148413, LOC148696, LOC283335, LOC283624, LOC284009, LOC284801, LOC339874, LOC401320, LOC641467, LOC644961, LOC646862, LOC650623, LOC653160, LOC728024, LOC729799, LOC730227, LOC93622,
LOXL3, LPCAT2, LRP2BP, LRRN4CL, LTBR, LZTR1, MAB21L1, MAF1, MAMDC4, MAP4K2, MARCKS, MARS1, MATN1, MBD1, MBL1P, MCCD1, MED11, MED18, MED22, MFAP4, MGC16142, MIEN1, MIF-AS1, MIR101-1, MIR103A2,
MIR103B2, MIR106B, MIR1182, MIR1197, MIR1224, MIR1229, MIR1231, MIR1234, MIR1236, MIR1237, MIR1238, MIR1248, MIR1249, MIR125A, MIR1282, MIR1291, MIR1292, MIR1304, MIR1306, MIR130A, MIR1322, MIR1343, MIR140, MIR141, MIR143,
MIR144, MIR145, MIR1469, MIR150, MIR1539, MIR17, MIR181A2, MIR181B2, MIR186, MIR18A, MIR1909, MIR1914, MIR195, MIR196B, MIR198, MIR19A, MIR19B1, MIR200C, MIR20A, MIR21, MIR210, MIR210HG, MIR214, MIR22, MIR22HG,
MIR2355, MIR23A, MIR23AHG, MIR23B, MIR24-1, MIR24-2, MIR2467, MIR25, MIR26A1, MIR26A2, MIR26B, MIR27A, MIR27B, MIR2861, MIR29A, MIR29B1, MIR29B2, MIR29C, MIR302A, MIR302B, MIR302C, MIR302D, MIR3064, MIR3074, MIR30C1,
MIR3120, MIR3124, MIR3125, MIR3126, MIR3128, MIR3130-1, MIR3130-2, MIR3136, MIR3138, MIR3157, MIR3177, MIR3187, MIR323A, MIR324, MIR331, MIR335, MIR33A, MIR33B, MIR34A, MIR3605, MIR3606, MIR3609, MIR3614, MIR3618, MIR3620,
MIR3648-1, MIR3658, MIR365B, MIR367, MIR3671, MIR3685, MIR3687, MIR3916, MIR3918, MIR3926-1, MIR3926-2, MIR3940, MIR3944, MIR3960, MIR424, MIR4263, MIR4273, MIR4292, MIR4326, MIR4426, MIR4458, MIR4467, MIR4482, MIR4489, MIR4517,
MIR451A, MIR451B, MIR452, MIR4530, MIR4531, MIR4636, MIR4639, MIR4641, MIR4644, MIR4647, MIR4648, MIR4649, MIR4653, MIR4656, MIR4658, MIR4667, MIR4668, MIR4672, MIR4685, MIR4688, MIR4690, MIR4700, MIR4701, MIR4712, MIR4714,
MIR4721, MIR4722, MIR4725, MIR4726, MIR4728, MIR4730, MIR4731, MIR4732, MIR4737, MIR4743, MIR4745, MIR4746, MIR4749, MIR4751, MIR4754, MIR4757, MIR4761, MIR4763, MIR4782, MIR4800, MIR491, MIR497, MIR503, MIR503HG, MIR5047,
MIR553, MIR555, MIR590, MIR593, MIR602, MIR612, MIR614, MIR623, MIR635, MIR637, MIR645, MIR647, MIR663A, MIR663B, MIR664A, MIR671, MIR7-1, MIR758, MIR761, MIR877, MIR922, MIR92A1, MIR93, MIR939, MIR99B,
MIRLET7A1, MIRLET7A3, MIRLET7B, MIRLET7D, MIRLET7E, MIRLET7F1, MLF2, MLLT10P1, MLX, MPI, MPP3, MPST, MRFAP1, MRPL11, MRPL12, MRPL17, MRPL20, MRPL28, MRPL36, MRPL39, MRPL41, MRPL49, MRPL50, MRPL55, MRPS12,
MRPS15, MRPS16, MRPS2, MRPS26, MRS2P2, MSH4, MSL3B, MSMP, MTVR2, MYBBP1A, MYL5, MYL6, MYO15A, MYO18A, N4BP2L2, NABP2, NAPRT, NAXE, NBPF10, NCKIPSD, NDUFA7, NDUFB10, NDUFS3, NELFB, NEURL2,
NFKBIA, NHERF4, NIT1, NKIRAS1, NLGN2, NLRC5, NLRP10, NNAT, NOL6, NOP10, NOP9, NPPA-AS1, NR1H2, NR2C2AP, NRADDP, NRN1L, NUCLEOLIN, NUDT16, NUDT22, NUP62, NUPR1, OAZ3, ODAD3, OLFML3, OPN1SW,
OSGEP, OVCA2, OXA1L, OXLD1, OXTR, P2RY11, PACS1, PAQR7, PARK7, PARP9, PBRM1, PCDHGA12, PCDHGA8, PCGF1, PCMTD2, PCNX3, PDCD2, PDGFRA, PDRG1, PEX11B, PEX26, PFDN2, PFN1, PGBD3, PGGT1B,
PHB1, PHF1, PHF23, PHF5A, PIM1, PIM3, PIP4P1, PLD2, PLIN2, PLK3, PLXNA1, PMS2CL, PNMA1, POGK, POLD1, POLD2, POLG, POLR1C, POP5, POU5F2, PPAN, PPAN-P2RY11, PPDPF, PPFIA1, PPIA,
PPIEL, PPIF, PPIL6, PPOX, PPP1R15A, PPP1R15B, PPP1R35, PRAG1, PRDM4, PRDX2, PRDX5, PRKCSH, PRR22, PRSS53, PSMB4, PSMB5, PSMB6, PSMB7, PSMB8, PSMC3, PSMC4, PSME1, PTBP1, PTPN6, PTPRA,
PTPRCAP, PTX3, PURA, PURB, PYCR1, PYCR2, PYGM, PYGO2, RAB3A, RACK1, RAD23A, RAD9A, RAE1, RBM15B, RBM23, RBM3, RBM4, RBM5-AS1, RBM8A, RC3H1, RDH5, RELA, REPIN1, RER1, RETREG2,
RFLNB, RFNG, RGP1, RGS2, RHOB, RHOF, RIC8A, RILP, RIN1, RING1, RIPK1, RNASEH2C, RNASEK, RNASEK-C17orf49, RNF113B, RNF181, RPL10, RPL10A, RPL11, RPL13, RPL13AP6, RPL13P5, RPL14, RPL15, RPL17,
RPL17-C18orf32, RPL18, RPL18A, RPL19, RPL23AP32, RPL23AP64, RPL24, RPL26, RPL28, RPL29, RPL3, RPL32, RPL35, RPL35A, RPL37, RPL37A, RPL38, RPL6, RPL7A, RPL8, RPL9, RPP25L, RPS10, RPS10-NUDT3, RPS11,
RPS12, RPS14, RPS15, RPS16, RPS19, RPS19BP1, RPS2, RPS26, RPS27, RPS28, RPS3A, RPS5, RPS6KA4, RPS6KB2, RPS8, RPS9, RPSA, RPUSD4, RRP7A, RSU1, S100A4, S100A6, SAC3D1, SACK1E, SAMD4A,
SARS2, SAT2, SCAMP3, SCARNA11, SCARNA12, SCARNA15, SCARNA21, SCARNA27, SCARNA4, SCARNA5, SCARNA6, SCARNA8, SCRIB, SCYL1, SDR39U1, SEPHS2, SERF2-C15ORF63, SERINC4, SERPINE1, SERPINH1, SETX, SF3B4, SH3BP5L, SHARPIN, SHKBP1,
SHMT2, SIM1, SIPA1L1, SIRAL1, SIRT6, SIRT7, SIX5, SKA3, SKI, SLC13A3, SLC25A5-AS1, SLC27A5, SLC35A4, SLC35B2, SLC35H1, SLC38A2, SLC50A1, SLC52A2, SLIT2, SMDT1, SMIM15, SMIM29, SMPD2, SMUG1, SNAI1,
SNAI2, SNAP47, SNAPC5, SNHG15, SNHG29, SNHG7, SNHG9, SNORA1, SNORA10, SNORA11, SNORA12, SNORA13, SNORA16A, SNORA17A, SNORA17B, SNORA18, SNORA22, SNORA25, SNORA26, SNORA27, SNORA28, SNORA2C, SNORA30, SNORA31, SNORA32,
SNORA33, SNORA36A, SNORA36B, SNORA36C, SNORA38, SNORA38B, SNORA4, SNORA40, SNORA41, SNORA44, SNORA48, SNORA51, SNORA52, SNORA53, SNORA54, SNORA55, SNORA56, SNORA57, SNORA5A, SNORA5B, SNORA5C, SNORA6, SNORA60, SNORA61, SNORA62,
SNORA63, SNORA64, SNORA65, SNORA66, SNORA67, SNORA68, SNORA70, SNORA70D, SNORA70F, SNORA71A, SNORA71B, SNORA71C, SNORA71D, SNORA71E, SNORA74A, SNORA75, SNORA77, SNORA78, SNORA7A, SNORA7B, SNORA8, SNORA81, SNORA9, SNORD10, SNORD100,
SNORD101, SNORD102, SNORD103B, SNORD105, SNORD105B, SNORD110, SNORD116-10, SNORD117, SNORD119, SNORD12, SNORD121B, SNORD123, SNORD124, SNORD126, SNORD12B, SNORD12C, SNORD139, SNORD15A, SNORD15B, SNORD18C, SNORD19, SNORD19B, SNORD2, SNORD20, SNORD21,
SNORD22, SNORD23, SNORD24, SNORD26, SNORD27, SNORD28, SNORD29, SNORD30, SNORD31, SNORD32A, SNORD33, SNORD34, SNORD35A, SNORD35B, SNORD36A, SNORD36B, SNORD36C, SNORD37, SNORD38A, SNORD38B, SNORD41, SNORD42A, SNORD43, SNORD44, SNORD45A,
SNORD45B, SNORD45C, SNORD46, SNORD47, SNORD49A, SNORD49B, SNORD4A, SNORD4B, SNORD5, SNORD50A, SNORD50B, SNORD51, SNORD52, SNORD54, SNORD55, SNORD56, SNORD57, SNORD58A, SNORD58B, SNORD58C, SNORD59B, SNORD6, SNORD60, SNORD63, SNORD65,
SNORD66, SNORD68, SNORD69, SNORD7, SNORD71, SNORD72, SNORD73A, SNORD74, SNORD75, SNORD76, SNORD77, SNORD78, SNORD79, SNORD8, SNORD80, SNORD81, SNORD82, SNORD83A, SNORD83B, SNORD86, SNORD88A, SNORD88B, SNORD88C, SNORD89, SNORD91A,
SNORD91B, SNORD94, SNORD95, SNORD96A, SNORD97, SNORD99, SNPH, SNX16, SNX18, SNX19, SNX33, SOAT2, SOCS1, SOCS3, SPACA6, SPACDR, SPATA32, SPHAR, SPHK2, SPMIP6, SPRED3, SPSB2, SRRM5, SRRT, SRSF1,
SRSF5, SRSF6, SSNA1, ST20-AS1, STARD5, STING1, STOML2, STUB1, STX4, STX5, SUMO4, SURF6, SYCE1L, SYCP3, SYDE1, SYNE3, SYVN1, TAF10, TAF7, TARDBP, TBC1D3, TBC1D3F, TBX2, TC2N, TCF20,
TENT5A, TET3, TEX22, TGFB1I1, THAP7, THAP7-AS1, THBS1, THOC6, TIAM2, TIGD5, TIMM10B, TINF2, TLCD2, TLNRD1, TMED10P1, TMED4, TMED9, TMEM115, TMEM161B, TMEM198B, TMEM208, TMEM223, TMEM250, TMEM86B, TMEM88,
TMOD4, TMSB10, TNFRSF12A, TNFRSF25, TNFRSF4, TOMM22, TPM1, TPT1, TRAF7, TRAK1, TRAPPC14, TRAPPC5, TREX1, TRIM56, TRMT112, TRPT1, TRPV1, TSC22D1, TSC22D2, TSPYL1, TSSC4, TSSK3, TST, TSTD1, TTC31,
TUBA1B, TUBB4B, TUBGCP2, TUBGCP6, TUFM, TULP4, TUSC2, TWIST1, TWIST2, TXN2, TXNRD3, TYRO3P, UBA52, UBA7, UBB, UBC, UBE2C, UBE2S, UBQLN2, UBXN1, UCK1, UFSP1, UNC119, UNC13D, UNC50,
UROD, USF2, USP19, USP21, UTP14C, VAMP2, VCPKMT, VMA22, VPS18, VSIR, WDR88, WDR97, WNK4, YIPF3, YJEFN3, YOD1, YTHDF1, YY2, ZBED6, ZBTB20-AS1, ZBTB3, ZBTB37, ZBTB39, ZC3HAV1L, ZFAS1,
ZFP36, ZFP36L2, ZFPL1, ZFYVE27, ZMAT2, ZNF181, ZNF189, ZNF195, ZNF200, ZNF205-AS1, ZNF211, ZNF217, ZNF264, ZNF268, ZNF271P, ZNF281, ZNF300, ZNF302, ZNF319, ZNF34, ZNF354C, ZNF37A, ZNF383, ZNF416, ZNF439,
ZNF444, ZNF469, ZNF500, ZNF511, ZNF544, ZNF550, ZNF551, ZNF557, ZNF558, ZNF567, ZNF581, ZNF593, ZNF609, ZNF699, ZNF7, ZNF703, ZNF721, ZNF768, ZNF770, ZNF772, ZNFX1, ZNHIT2, ZPR1, ZSCAN12, ZSCAN16,
ZWINT, ZYX
